tRNA (uracil(54)-C5)-methyltransferase activity, S-adenosyl methionine-dependent
Drosophila melanogaster, Gene Ontology annotations

Catalysis of the reaction: S-adenosyl-L-methionine + uridine54 in tRNA = 5-methyluridine54 in tRNA + H+ + S-adenosyl-L-homocysteine.

Identifier: GO:0030697
Synonyms: S-adenosyl methionine-dependent tRNA (m5U54) methyltransferase activity; S-adenosylmethionine-dependent tRNA (m5U54) methyltransferase activity; tRNA (uracil(54)-C(5))-methyltransferase activity, S-adenosyl methionine-dependent
Parent terms: is a S-adenosylmethionine-dependent methyltransferase activity; is a tRNA (uridine) methyltransferase activity
Aspect: molecular function
Evidence codes: IEA electronic annotation; ISS sequence or structural similarity

Genes annotated directly (1):
- CG3808 (uncharacterized protein): enables, IEA; ISS
